# MYB1 binding targets

Organism: Arabidopsis thaliana
Source: Plant Cistrome DAP-seq (O'Malley et al. 2016)
Assay: DAP-seq on native, methylated leaf genomic DNA
Peaks: 188
Target rule: peak summit from 1,000 bp upstream to 200 bp downstream of the gene start

Genes with a peak near their start (56):
AT3G02270, AT5G10340, AT5G22050, BGAL11, AT4G34300, AT5G19270, AT3G41762, AT4G38820, AT1G32730, AT2G30930, TET14, PREP2, AT2G19680, SBT1.3, AT2G17030, AT2G14710, IDL4, AT2G01010, GL2, KAPP, AT4G39970, GRF12, AT1G26500, MIPS1, AT2G08986,
AT1G26490, AT3G09405, AT2G01023, AT1G42480, AT2G17020, XT1, AT2G07687, AT4G16765, AT4G23730, CYP81K2, RAC3, AT1G53935, AT1G78930, AT4G19250, SPL12, AT4G35510, AT1G22960, AT3G62710, AT2G01021, AT2G01020, PG2, AT3G44450, AT2G07981, AT3G17430, AT3G41979,
AT3G41761, AT3G57890, CRK26, AT3G24840, AT4G27790, AT3G41768

Family: MYB
Product: myb domain protein 1
GEO sample: GSM1925413
